positive regulation of inhibitory postsynaptic potential
Homo sapiens, Gene Ontology annotations

Any process that activates or increases the frequency, rate or extent of inhibitory postsynaptic potential (IPSP). IPSP is a temporary decrease in postsynaptic membrane potential due to the flow of negatively charged ions into the postsynaptic cell. The flow of ions that causes an IPSP is an inhibitory postsynaptic current (IPSC) and makes it more difficult for the neuron to fire an action potential.

Identifier: GO:0097151
Synonyms: positive regulation of inhibitory post-synaptic membrane potential; positive regulation of IPSP
Parent terms: is a positive regulation of nervous system process; is a modulation of inhibitory postsynaptic potential
Regulates: positively regulates inhibitory postsynaptic potential
Aspect: biological process
Evidence codes: IEA electronic annotation; ISS sequence or structural similarity

Genes annotated directly (7):
- ABAT (4-aminobutyrate aminotransferase): involved in, IEA
- ELOVL4 (ELOVL fatty acid elongase 4): involved in, IEA
- NLGN2 (neuroligin 2): involved in, ISS; IEA
- NTSR1 (neurotensin receptor 1): involved in, IEA
- RIMS1 (regulating synaptic membrane exocytosis 1): involved in, ISS (occurs in hippocampal neuron)
- RIMS2 (regulating synaptic membrane exocytosis 2): involved in, ISS (occurs in hippocampal neuron)
- UNC13B (unc-13 homolog B): involved in, ISS
